# ZNF473 (zinc finger protein 473)

Organism: Homo sapiens
Source: ChEA3 tissue library, prostate
Content: genes co-expressed with the factor in samples of this tissue

Co-expressed genes (300):
CTD-2126E3.5, SDK1, APOBEC3AP1, CTD-2269E23.3, KRT8P38, RP11-654F3.1, RP11-130N24.2, LIPK, RP11-42L13.3, TSEN2P1, MPPED1, RP11-579O24.1, EIF4E2P1, CTA-298G8.2, LSP1P3, NEXMIF, RP11-30B1.1, LRP2, PCDHB12, CADPS, DDX55P1, RP11-42L13.2, RP11-651K21.1, UNC13B, RP11-30L15.4,
CACNA1D, NCKAP5, SH3RF1, RALGAPA2, KIF16B, RP11-1084J3.3, RP11-280O24.3, FAM110B, PPM1E, NOL4, LRATD1, IL1RAPL1, PTPRT, UTRN, AC003080.4, RRP7BP, CFL1P5, MIA2, PALS2, RP11-569A2.2, RRP7A, RP11-758M4.3, FNIP2, ARHGEF38, ZNF649,
NBEA, RBM33, MAML3, AR, PCDHGA4, CDY4P, LRRC4C, DLGAP1, AC137527.2, MCCC2, RP11-407P18.1, KCNQ2, PBLD, AFF1, RP11-124L9.1, MON2, PCDHB11, SMARCA1, PCDHB10, LRRC37A2, STEAP4, HLA-Z, PCDHB9, HIPK2, CCDC144BP,
CTD-2134P3.2, RPL7P16, CAMKK2, NAALADL2, PCDHGB3, CBX1P2, PHF21B, ITPR1, CH17-140K24.5, PDE9A, VN1R40P, PCDHB16, CCDC38, N4BP2, CHDH, NDUFB10P2, AHCYL2, RP11-823P9.3, ZBTB10, SDHAP2, CUX2, NCOR1, NEDD4L, DPY19L2, ANKS1B,
AP000769.1, PBOV1, KRTAP20-4, RP11-576C12.1, PCDHGB1, ANKRD30BL, NFIB, WDFY3, RP11-188C12.2, AKIRIN1P2, AC016909.2, UVSSA, TRGC1, PMS2P3, DNAH1, ZNF462, CELSR3, HMGB1P41, ARSDP1, CTNND2, MLPH, LDHAL6EP, POTEJ, OR9A2, ATG12P2,
RP11-98J23.1, RP11-974F13.5, CPNE4, PHB1P6, UTY, NUCLEOLINP1, PPP6R2, TRRAP, HDAC4, NCOA2, CBR4, CNTNAP2, FAM193A, KCNG3, ARFGEF3, RNF138P1, TBC1D8, ZNF350, ZNF577, ZMYND8, ARHGAP26, EEF1B2P8, CCSER1, RP11-64K7.1, ATG2B,
SPIDR, LLNLF-191C12.1, HSP90AB4P, RPS3P1, CCDC40, DIP2A, KAT6A, AC074141.1, ATXN2, CRCP, BAZ2A, TESC, STAG3L5P, ERG, FAM90A11, CHD6, FTH1P20, SUOX, BLTP1, CPLANE1, RP11-57C19.6, SLC16A8, WSB1, RP11-573M3.4, MAP2K6,
MTND2P11, BPTF, WNK4, AFMID, PLA1A, MKLN1, TAS2R40, ADGRV1, SNRPGP13, SETD5, PATJ, PCDHB3, WNK2, AC138623.1, WDR27, HECTD4, LRIG3, IGF1R, LRRC37A4P, HADHAP1, MAP2, PCDHGA6, PDLIM5, RP11-274B21.1, SLC44A5,
PPP1R9A, BTF3P12, KANSL1, RP11-232D9.4, SLC23A2, EP400, DIAPH2, NSFP1, SEC31B, KLK2, BRAF, ARL17A, ADGRF5, LRCH3, ELMO1, TRAPPC9, RP11-744O11.2, RP11-848G14.5, ADAMTS7P4, VRK3, ZNF514, CSGALNACT1, PCDHGB2, VPS53, PRKAG2,
SERINC5, CPSF6, BEND4, OGG1, DENND4C, ZNF586, OPHN1, CCDC149, AC024560.3, SUGP2, UBN2, ANGPTL3, SPDYE3, HINT2P1, MPDZ, OGT, TRGJ1, TRGJ2, MED13L, PRB1, SPOCK1, AGFG2, ZNF875, ATP8A1, RBM12B,
PPM1B, LCLAT1, RP11-219A15.1, OR51E2, KCNC2, ELF2, MTND4P32, AC004066.2, FRMD4A, BICD1, MUM1, ZKSCAN1, ZNF7, ZNF618, RP11-213G2.3, LGI1, JADE1, ALMS1, AC074141.3, PIKFYVE, ADARB2, SMARCC2, SH3YL1, ATF7, TSNARE1,
RP11-460E7.8, PRB2, SPDYE5, KMT2C, RGL3, SON, GTF2IP12, TRGV9, PICK1, NISCH, GREB1, HOMER2, ZNF814, RP11-767L7.2, AC074375.1, PDE3B, TBCK, PPM1H, POM121L6P, RP11-61L23.2, DOCK4, MRPL37P1, PROB1, AC004980.7, BIRC6
